Organism: Homo sapiens
Source: Harmonizome dataset PFOCR Pathway Figure Associations 2024
Set type: pathway
Association: protein-pathway associations extracted from figures in published literature
Measurement: association by literature curation

Genes (11):
- CRB2 (crumbs cell polarity complex component 2)
- CTLA4 (cytotoxic T-lymphocyte associated protein 4)
- CD36 (CD36 molecule (CD36 blood group))
- CD28 (CD28 molecule)
- DAO (D-amino acid oxidase)
- LAT (linker for activation of T cells)
- APOM (apolipoprotein M)
- FYN (FYN proto-oncogene, Src family tyrosine kinase)
- LCK (LCK proto-oncogene, Src family tyrosine kinase)
- ITK (IL2 inducible T cell kinase)
- CDA (cytidine deaminase)

Gene list: PMC2620272__F4
Bimodal genes that were switched "on" as a result of HIV infection in KEGG T-cell receptor signalling pathways (Pathway Figure Optical Character Recognition, )
Study: PMC2620272
Link: https://pfocr.wikipathways.org/figures/PMC2620272__F4.html
